Organism: Caenorhabditis elegans
Source: WormEnrichr library Phenotypes WormBase 2018
Set type: genes associated with a phenotype

Genes (13):
- 21ur-15248 (ncRNA)
- acs-1 (Medium-chain acyl-CoA ligase ACSF2, mitochondrial)
- arx-1 (Actin-related protein 3)
- arx-2 (Actin-related protein 2)
- hmr-1 (Cadherin-related hmr-1)
- pdha-1 (Pyruvate dehydrogenase E1 component subunit alpha;putative pyruvate dehydrogenase E1 component subunit alpha, mitochondrial)
- rab-11.1 (Ras-related protein rab-11.1)
- rack-1 (Small ribosomal subunit protein RACK1)
- tat-5 (Phospholipid-transporting ATPase;putative phospholipid-transporting ATPase tat-5)
- tsp-15 (Tetraspanin-15)
- unc-116 (Kinesin heavy chain)
- wts-1 (Serine/threonine-protein kinase WARTS homolog)
- Y52B11A.11 (DE-cadherin-like Ig-like domain-containing protein)

Set: cell membrane morphology variant WBPhenotype:0001399
